Curated Gene Ontology annotations of one organism
Evidence codes: EXP inferred from experiment; IDA direct assay; IEP expression pattern; IPI physical interaction; ISS sequence or structural similarity

RNA polymerase core enzyme binding (molecular function, GO:0043175)
- tat (Protein Tat): enables, IPI with UniProtKB:P24928 PMID:11080476

cyclin binding (molecular function, GO:0030332)
- tat: enables, IPI with UniProtKB:O60563 PMID:11080476

histone acetyltransferase binding (molecular function, GO:0035035)
- tat: enables, IPI with UniProtKB:Q09472 PMID:9733868

nucleosome binding (molecular function, GO:0031491)
- tat: enables, IPI with UniProtKB:P06899, UniProtKB:P62805, UniProtKB:Q6FI13, UniProtKB:Q6NXT2 PMID:11080476

protein binding (molecular function, GO:0005515)
- tat: enables, IPI with UniProtKB:O60563, UniProtKB:Q92793, UniProtKB:P20226 PMID:11080476

regulatory region RNA binding (molecular function, GO:0001069)
- tat: enables, EXP (has input RNAcentral:URS000071DF2D_576904) PMID:10206951

trans-activation response element binding (molecular function, GO:1990970)
- tat: enables, IPI with RNAcentral:URS00006B18E8_388826 PMID:11080476

transcription coactivator binding (molecular function, GO:0001223)
- tat: enables, IPI with UniProtKB:Q92793 PMID:11080476

clathrin-dependent endocytosis of virus by host cell (biological process, GO:0075512)
- env (Envelope glycoprotein gp160): involved in, ISS

fusion of virus membrane with host plasma membrane (biological process, GO:0019064)
- env: involved in, ISS

positive regulation of cell growth (biological process, GO:0030307)
- env: involved in, IDA PMID:12676986

viral gene expression (biological process, GO:0019080)
- tat: involved in, IEP PMID:10206951

viral protein processing (biological process, GO:0019082)
- env: involved in, ISS

virion attachment to host cell (biological process, GO:0019062)
- env: involved in, ISS

host cell plasma membrane (cellular component, GO:0020002)
- gag (Gag polyprotein): located in, ISS
- env: located in, ISS

virion membrane (cellular component, GO:0055036)
- gag: located in, ISS

Organism: Human immunodeficiency virus type 1 (JRCSF ISOLATE)
